Organism: Homo sapiens
Source: Harmonizome dataset HPO Gene-Disease Associations
Set type: phenotype
Association: gene-phenotype associations by mapping disease genes to disease phenotypes
Measurement: association by data aggregation

Genes (13):
- BMPR1B (bone morphogenetic protein receptor type 1B)
- RBBP8 (RB binding protein 8, endonuclease)
- H19 (H19 imprinted maternally expressed transcript)
- RUNX2 (RUNX family transcription factor 2)
- ROR2 (ROR family WNT receptor 2)
- MYCN (MYCN proto-oncogene, bHLH transcription factor)
- GATA1 (GATA binding protein 1)
- GDF5 (growth differentiation factor 5)
- COL2A1 (collagen type II alpha 1 chain)
- HOXD13 (homeobox D13)
- GJA1 (gap junction protein alpha 1)
- WNT5A (Wnt family member 5A)
- BMP2 (bone morphogenetic protein 2)

Set: aplasia/hypoplasia of the phalanges of the 5th finger
Aplasia/Hypoplasia of the phalanges of the 5th finger. (Human Phenotype Ontology, HP_0009376)
Link: http://compbio.charite.de/hpoweb/showterm?id=HP:0009376
